Gene set: erm
Species: Homo sapiens
Database: Harmonizome dataset GeneRIF Biological Term Annotations
Set type: biological term
Association: gene-biological term associations from literature-supported statements describing functions of genes
Measurement: association by literature curation

Genes (36):
ACTB AOC3 AQP1 CCR9 CD44 CDC42 CFTR CXCL12 ECM1 ETV1 ETV4 ETV5 EZR F2 FGF2 MCF2 MSN MYH10 NF2 NHERF1 NHERF2 NKX2-1 ODAM PPP1CA PPP1R12A
PSEN1 RDX RHOA RHOB S1PR2 SFTPC SLC9A1 STK10 SUMO1 TJP1 WASL
